Phenotype: impaired conditioning behavior
Species: Rattus norvegicus
Database: Rat Genome Database, Mammalian Phenotype annotations
Description: impaired ability to change behavior in response to a reward or punishment each time an action is performed
Identifier: MP:0012317
Synonyms: decreased conditioning behavior; impaired conditioning behaviour
Parent terms: is a abnormal learning/memory/conditioning
Child terms with annotated genes: impaired cued conditioning behavior (1); impaired conditioned place preference behavior (2)

Genes whose perturbation gives this phenotype (1):
- Ube3a (ubiquitin protein ligase E3A): PMID:32066685

Further genes annotated to more specific terms (3):
- Bdnf (brain-derived neurotrophic factor)
- Nrg1 (neuregulin 1)
- Oprl1 (opioid related nociceptin receptor 1)
